Phenotype: abnormal foot pad morphology
Species: Mus musculus
Database: Mouse Genome Informatics, Mammalian Phenotype annotations of single-gene genotypes
Description: any structural anomaly of the body of fat on the foot
Identifier: MP:0000574
Parent terms: is a abnormal autopod morphology
Child terms with annotated genes: increased foot pad pigmentation (34)

Genes whose perturbation gives this phenotype (22):
- Ctnnb1 (catenin beta 1): Ctnnb1<tm1(Nfkbia)Rsu>/Ctnnb1<+> PMID:11585809
- Dbf (doublefoot): Dbf/Dbf<+> PMID:9758139
- En1 (engrailed 1): En1<tm1Alj>/En1<tm1Alj> PMID:8684466; En1<tm3(En2)Alj>/En1<tm3(En2)Alj> PMID:8684466; En1<tm5(en)Alj>/En1<tm5(en)Alj> PMID:8684466
- Errfi1 (ERBB receptor feedback inhibitor 1): Errfi1<tm1Kln>/Errfi1<tm1Kln> PMID:16648858
- Fgr (FGR proto-oncogene, Src family tyrosine kinase): Fgr<Mhdaali18>/Fgr<Mhdaali18> PMID:16964445; Fgr<Mhdaali18>/Fgr<+> PMID:16964445
- Krt10 (keratin 10): Krt10<tm1Tmm>/Krt10<+> PMID:8603923
- Krt9 (keratin 9): Krt9<tm1(KOMP)Vlcg>/Krt9<tm1(KOMP)Vlcg> PMID:23962810
- Mut1264: Mut1264/Mut1264<+>
- Mut1556: Mut1556/Mut1556<+>
- Mut1602: Mut1602/Mut1602<+>
- Mut1681: Mut1681/Mut1681<+>
- Plcg2 (phospholipase C, gamma 2): Plcg2<Ali14>/Plcg2<+> PMID:19531496
- Ptch1 (patched 1): Ptch1<mes>/Ptch1<mes> PMID:8830098
- Rgsc103: Rgsc103/Rgsc103<+>
- Rgsc1039: Rgsc1039/Rgsc1039<+>
- Rgsc116: Rgsc116/Rgsc116<+>
- Rgsc1461: Rgsc1461/Rgsc1461<+>
- Rgsc1590: Rgsc1590/Rgsc1590<+>
- Rhbdf2 (rhomboid 5 homolog 2): Rhbdf2<tm1.1Mfm>/Rhbdf2<tm1.1Mfm> PMID:28128203
- Ssq (sasquatch): Ssq/0 PMID:10021368
- Syk (spleen tyrosine kinase): Syk<tm1Paw>/Syk<tm1Paw> PMID:7477353
- Vangl1 (VANGL planar cell polarity 1): Vangl1<tm1e(KOMP)Wtsi>/Vangl1<tm1e(KOMP)Wtsi> PMID:25340873

Further genes annotated to more specific terms (33):
- Mhdadsk8
- Gna11 (guanine nucleotide binding protein, alpha 11)
- Rgsc45
- Mdm2 (MDM2 proto-oncogene)
- Mysm1 (myb-like, SWIRM and MPN domains 1)
- Dfp2 (dark foot pads 2)
- Gena100
- Trp53 (transformation related protein 53)
- Krt2 (keratin 2)
- Skc39
- Gnaq (guanine nucleotide binding protein, alpha q polypeptide)
- Rgsc63
- Rgsc183
- Rgsc150
- Nf1 (neurofibromin 1)
- Mhdadsk6
- Gena176
- Rgsc526
- Mut495
- Mdm4 (MDM4 regulator of p53)
- Dkf
- Rps19 (ribosomal protein S19)
- Rps12 (ribosomal protein S12)
- Rgsc194
- Rgsc372
- Egfr (epidermal growth factor receptor)
- Krt76 (keratin 76)
- Rad50 (RAD50 double strand break repair protein)
- Rgsc515
- Rps20 (ribosomal protein S20)
- Rpl27a (ribosomal protein L27A)
- Rgsc207
- Rgsc715
